# apparent mineralocorticoid excess syndrome

Organism: Danio rerio
Source: Alliance of Genome Resources disease annotations
Evidence codes: IEA electronic annotation

A steroid inherited metabolic disorder characterized by decreased conversion of biologically active cortisol to inactive cortisone resulting in low aldosterone levels, metabolic alkalosis, hypernatremia, hypokalemia and early-onset severe hypertension that has material basis in homozygous or compound heterozygous mutation in the HSD11B2 gene on chromosome 16.

Associated genes (1):
- hsd11b2 (hydroxysteroid 11-beta dehydrogenase 2): implicated via orthology, IEA based on HSD11B2 (Hsa)

Identifier: DOID:4367
Synonyms: 11-beta-hydroxysteroid dehydrogenase deficiency type 2; AME; AME1; apparent mineralocorticoid excess; cortisol 11-beta-ketoreductase deficiency; HSD11B2-RELATED CONDITION
Parent terms: is a steroid inherited metabolic disorder; is a syndrome; is a adrenal gland hyperfunction
